Disease: schistosomiasis
Species: Homo sapiens
Database: Rat Genome Database disease ontology annotations
Description: A parasitic helminthiasis infectious disease that involves infection of the intestine, urinary tract, skin, liver and spleen caused by multiple species of the trematode fluke of the genus Schistosoma. The symptoms include fever, chills, nausea, abdominal pain, diarrhea, malaise, myalgia, liver and spleen enlargement, rash and hematuria.
Identifier: DOID:1395
Synonyms: bilharziases; Bilharziasis; Katayama Fever; schistosomiases
Parent terms: is a fasciolopsiasis
Child terms with annotated genes: intestinal schistosomiasis (18); urinary schistosomiasis (4); hepatosplenic schistosomiasis (4)
Evidence codes: EXP inferred from experiment; IAGP association of genotype and phenotype; ISO sequence orthology

Genes annotated directly (9):
- AGER (advanced glycosylation end-product specific receptor): ISO PMID:23369670
- BUD31 (BUD31 spliceosome associated protein): ISO PMID:22686541
- HLA-DRB1 (major histocompatibility complex, class II, DR beta 1): treatment, IAGP PMID:16709874
- IL33 (interleukin 33): ISO PMID:29554131
- MIR146A (microRNA 146a): disease progression, ISO PMID:32443549
- PRDX1 (peroxiredoxin 1): EXP from CTD PMID:19041905
- RASSF1 (Ras association domain family member 1): EXP from CTD PMID:23527093
- STING1 (stimulator of interferon response cGAMP interactor 1): ISO PMID:32404867
- TIMP3 (TIMP metallopeptidase inhibitor 3): EXP from CTD PMID:23527093

Further genes annotated to more specific terms (23):
- KRT18 (keratin 18)
- SERPINH1 (serpin family H member 1)
- MAP3K8 (mitogen-activated protein kinase kinase kinase 8)
- TREM1 (triggering receptor expressed on myeloid cells 1)
- CD40 (CD40 molecule)
- ALDH1A2 (aldehyde dehydrogenase 1 family member A2)
- CD1D (CD1d molecule)
- IL5 (interleukin 5)
- CLEC4M (C-type lectin domain family 4 member M)
- TLR9 (toll like receptor 9)
- SOD1 (superoxide dismutase 1)
- CD86 (CD86 molecule)
- CTLA4 (cytotoxic T-lymphocyte associated protein 4)
- IL18 (interleukin 18)
- TSLP (thymic stromal lymphopoietin)
- PDCD1 (programmed cell death 1)
- IHH (Indian hedgehog signaling molecule)
- NOS2 (nitric oxide synthase 2)
- IL13 (interleukin 13)
- SERPINF1 (serpin family F member 1)
- HLA-DQA1 (major histocompatibility complex, class II, DQ alpha 1)
- STAT6 (signal transducer and activator of transcription 6)
- MIR223 (microRNA 223)
